# Polygenic Hypercholesterolemia

Organism: Homo sapiens
Source: Harmonizome dataset DisGeNET Gene-Disease Associations
Set type: disease
Association: gene-disease associations curated from genetic association studies
Measurement: genetic association by data aggregation from genome-wide association and other genetic association studies

Genes (10):
ABCG8, LIPA, SREBF2, CNBP, LDLR, APOE, ABCG5, LPA, AGTR1, PCSK9

Link: https://www.disgenet.org/browser/0/1/0/C0342880
